Protein kinases (PK)
Drosophila melanogaster, FlyBase gene groups

Identifier: FBgg0000234
Parent terms: subgroup of Kinases (KIN)
Child terms with annotated genes: Cmgc kinases (CMGC) (34); Unclassified conventional protein kinase domain kinases (PK-U) (36); Tyrosine kinase-like kinases (TKL) (16); Agc-kinases (AGC) (30); Atypical protein kinases (A-PK) (18); Calcium/calmodulin-dependent protein kinases (CAMK) (29); Ck1 kinases (CKI) (10); Ste kinases (STE) (17); Tyrosine kinases (TK) (29)

Cmgc kinases (CMGC) (34):
Eip63E, Erk7, Dyrk2, Hipk, Srpk79D, Cdk4, CG7236, p38a, CG8565, bsk, mnb, Cdk2, rl, sgg, Cdk7, Dyrk3, Pk34A, CG6800, nmo, Cdk5, Cdk8, Cdk9, Cdc2rk, Cdk12, gskt,
CG42366, CkIIalpha, Doa, Prp4k, p38c, Cdk1, Pitslre, SRPK, p38b

Unclassified conventional protein kinase domain kinases (PK-U) (36):
- Aduk (Another Drosophila Unc-51-like kinase)
- Atg1 (Autophagy-related 1)
- aurA (aurora A)
- aurB (aurora B)
- aux (auxilin)
- Bub1 (Bub1 kinase)
- BubR1 (Bub1-related kinase)
- Cdc7 (Cdc7 kinase)
- CG1227 (uncharacterized protein)
- CG17698 (uncharacterized protein)
- CG4945 (uncharacterized protein)
- CG5790 (uncharacterized protein)
- CG8173 (uncharacterized protein)
- fu (fused)
- Gcn2 (Gcn2)
- Haspin (haspin)
- IKKbeta (I-kappaB kinase beta)
- IKKepsilon (I-kappaB kinase epsilon)
- Ire1 (Inositol-requiring enzyme-1)
- meng (meng-po)
- Mos (Mos oncogene)
- Mps1 (Monopolar spindle 1)
- Myt1 (Myt1)
- Nak (Numb-associated kinase)
- Nek2 (Nek2)
- niki (nimA-like kinase)
- PEK (pancreatic eIF-2alpha kinase)
- Pink1 (PTEN-induced putative kinase 1)
- png (pan gu)
- polo (polo)
- SAK (Sak kinase)
- Slob (Slowpoke binding protein)
- Tcs5 (Threonyl-carbamoyl synthesis 5)
- Tlk (Tousled-like kinase)
- Vps15 (Vacuolar protein sorting 15)
- Wnk (Wnk kinase)

Tyrosine kinase-like kinases (TKL) (16):
- Takl2 (Tak1-like 2)
- Raf (Raf oncogene)
- ksr (kinase suppressor of ras)
- pll (pelle)
- Tak1 (TGF-beta activated kinase 1)
- LIMK1 (LIM domain kinase 1)
- babo (baboon)
- wnd (wallenda)
- wit (wishful thinking)
- cdi (center divider)
- slpr (slipper)
- Lrrk (Leucine-rich repeat kinase)
- Takl1 (Tak1-like 1)
- sax (saxophone)
- tkv (thickveins)
- put (punt)

Agc-kinases (AGC) (30):
- Pdk1 (Phosphoinositide-dependent kinase 1)
- gek (genghis khan)
- CG12069 (uncharacterized protein)
- Gprk1 (G protein-coupled receptor kinase 1)
- aPKC (atypical protein kinase C)
- dop (drop out)
- Pka-C3 (Protein kinase, cAMP-dependent, catalytic subunit 3)
- inaC (inactivation no afterpotential C)
- gwl (greatwall)
- Pka-C1 (Protein kinase, cAMP-dependent, catalytic subunit 1)
- S6KL (S6 Kinase Like)
- Akt (Akt kinase)
- Pkg21D (Protein kinase, cGMP-dependent at 21D)
- CG4839 (uncharacterized protein)
- Pkn (Protein kinase N)
- Pkc98E (Protein C kinase 98E)
- Gprk2 (G protein-coupled receptor kinase 2)
- Pkc53E (Protein C kinase 53E)
- wts (warts)
- CG32944 (uncharacterized protein)
- JIL-1 (JIL-1 kinase)
- CG7156 (uncharacterized protein)
- Pka-C2 (Protein kinase, cAMP-dependent, catalytic subunit 2)
- Pkcdelta (Protein kinase C delta)
- S6kII (Ribosomal protein S6 kinase II)
- S6k (Ribosomal protein S6 kinase)
- trc (tricornered)
- sti (sticky)
- Rok (Rho kinase)
- for (foraging)

Atypical protein kinases (A-PK) (18):
- Adck1 (aarF domain containing kinase 1)
- Adck5 (aarF domain containing kinase 5)
- bon (bonus)
- CG3008 (uncharacterized protein)
- CG31145 (uncharacterized protein)
- CG3631 (uncharacterized protein)
- Coq8 (Coenzyme Q8)
- fj (four-jointed)
- fs(1)h (female sterile (1) homeotic)
- mei-41 (meiotic 41)
- mTor (mechanistic Target of rapamycin)
- nonC (no-on-and-no-off transient C)
- Pdk (Pyruvate dehydrogenase kinase)
- RIOK1 (RIO kinase 1)
- RIOK2 (RIO kinase 2)
- Taf1 (TBP-associated factor 1)
- tbrd-1 (testis-specifically expressed bromodomain containing protein-1)
- tefu (telomere fusion)

Calcium/calmodulin-dependent protein kinases (CAMK) (29):
AMPKalpha bt CaMKI CaMKII CASK CG10177 CG17528 CG4629 CG9222 Drak grp KP78a KP78b Lk6 Lkb1 lok MAPk-Ak2 Nuak par-1 Pask PhKgamma PKD sff Sik2 Sik3
Snrk sqa Strn-Mlck Tssk

Ck1 kinases (CKI) (10):
CG7094, gish, CkIalpha, CG12147, Asator, CG9962, bsd, dco, CG2577, ball

Ste kinases (STE) (17):
Ask1, Dsor1, fray, GckIII, hep, hpo, hppy, lic, mbt, Mekk1, Mkk4, msn, ninaC, Pak, Pak3, Slik, Tao

Tyrosine kinases (TK) (29):
- otk (off-track)
- Tie (Tie-like receptor tyrosine kinase)
- Shark (SH2 ankyrin repeat kinase)
- Cad96Ca (Cadherin 96Ca)
- Ack (Activated Cdc42 kinase)
- htl (heartless)
- Eph (Eph receptor tyrosine kinase)
- Ack-like (Activated Cdc42 kinase-like)
- Egfr (Epidermal growth factor receptor)
- Fak (Focal adhesion kinase)
- FER (FER tyrosine kinase)
- Src42A (Src oncogene at 42A)
- Wee1 (Wee1 kinase)
- Ddr (Discoidin domain receptor)
- btl (breathless)
- Ror (Ror)
- Src64B (Src oncogene at 64B)
- Nrk (Neurospecific receptor kinase)
- Pvr (PDGF- and VEGF-receptor related)
- sev (sevenless)
- InR (Insulin-like receptor)
- hop (hopscotch)
- Csk (C-terminal Src kinase)
- CG3277 (uncharacterized protein)
- Abl (Abl tyrosine kinase)
- Ret (Ret oncogene)
- Alk (Anaplastic lymphoma kinase)
- tor (torso)
- Btk (Bruton tyrosine kinase)
